Organism: Drosophila melanogaster
Source: Gene Ontology annotations
Aspect: molecular function
Evidence codes: IDA direct assay; IMP mutant phenotype

Genes annotated directly (2):
- Sodh1 (Sorbitol dehydrogenase 1): enables, IDA PMID:9852094
- Sodh2 (Sorbitol dehydrogenase 2): enables, IMP PMID:32367058

GO term: D-sorbitol dehydrogenase (acceptor) activity
Catalysis of the reaction: D-sorbitol + acceptor = L-sorbose + reduced acceptor.
Identifier: GO:0047833
Synonyms: D-sorbitol dehydrogenase activity
Parent terms: is a oxidoreductase activity, acting on CH-OH group of donors
